GO term: DNA recombinase auxiliary factor complex
Species: Xenopus tropicalis
Database: Gene Ontology annotations
Description: A protein complex that binds to a recombinase and incrseases its activity.
Identifier: GO:0120231
Synonyms: DNA recombinase accessory factor complex; DNA recombinase activator complex
Parent terms: is a enzyme activator complex
Aspect: cellular component
Evidence codes: IBA biological aspect of ancestor

Genes annotated directly (1):
- psmc3ip (PSMC3 interacting protein): part of, IBA
